larval antennal lobe glomerulus 85c
Drosophila melanogaster, Alliance of Genome Resources curated wild-type expression

Glomerulus 85c is located in the middle layer of the larval antennal lobe (LAL). It lies lateral to glomerulus 42a and posteromedial to glomerulus 24a. It is innervated by an axon from the larval olfactory receptor neuron Or85c (Masuda-Nakagawa et al., 2009).

Identifier: FBbt:00100440
Parent terms: is a embryonic/larval antennal lobe glomerulus

Genes expressed here (1):
- Or85c (Odorant receptor 85c): (larval stage, in situ reporter) PMID:19502424
